# PMC3097943__F1

Organism: Homo sapiens
Source: Harmonizome dataset PFOCR Pathway Figure Associations 2023
Set type: pathway

Role IL-6 signaling in CCA inflammation-related epigenetic regulation (Pathway Figure Optical Character Recognition, )

Genes (7):
- EGFR (epidermal growth factor receptor)
- MAP3K8 (mitogen-activated protein kinase kinase kinase 8)
- NF2 (NF2, moesin-ezrin-radixin like (MERLIN) tumor suppressor)
- DNMT1 (DNA methyltransferase 1)
- STAT3 (signal transducer and activator of transcription 3)
- IL6R (interleukin 6 receptor)
- JAK1 (Janus kinase 1)

Study: PMC3097943
Link: https://pfocr.wikipathways.org/figures/PMC3097943__F1.html
